activation of mitotic cell cycle spindle assembly checkpoint
Caenorhabditis elegans, Gene Ontology annotations

Any process that starts the inactive process of a mitotic cell cycle spindle assembly checkpoint.

Identifier: GO:0090268
Parent terms: is a positive regulation of mitotic cell cycle spindle assembly checkpoint
Aspect: biological process
Evidence codes: IGI genetic interaction

Genes annotated directly (3):
- rod-1 (Kinetochore-associated protein rod-1): involved in, IGI with zyg-1 PMID:18765790
- spdl-1 (Spindly-like protein spdl-1): involved in, IGI with zyg-1 PMID:18765790
- zyg-1 (putative serine/threonine-protein kinase zyg-1): involved in, IGI with spdl-1 PMID:18765790; IGI with rod-1 PMID:18765790
